Set: Ceroid lipofuscinosis neuronal 6
Species: Homo sapiens
Database: Enrichr library Rare Diseases GeneRIF ARCHS4 Predictions
Set type: genes associated with a disease
Resource: https://www.ncbi.nlm.nih.gov/gene/about-generif

Genes (200):
CREG1, EPB41L3, GM2A, PIK3R5, LAMP1, ARAP1, TRPM2, TNFRSF14, MPEG1, CEBPB, CD68, TLR4, KCNK13, DPP7, OGFRL1, IFI30, SLC26A11, CXCL16, TBXAS1, GAA, USF2, LHFPL2, RNASE1, SLCO2B1, CD86,
SIGLEC1, CCR5, HEXA, TPP1, CD4, MYO9B, CD84, MMP19, NINJ1, AOAH, NPL, C3AR1, CTSS, SLC36A1, TNFRSF1B, SEMA6B, CYP27A1, SPI1, ABR, FCGRT, HCK, APOE, PLAUR, ABCD1, PKD2L1,
PLA2G7, AP5B1, MS4A4A, NR1H3, ENG, LILRB5, ABHD12, TYROBP, ATP6AP1, GRN, PSAP, TMEM51, MAFB, CLCN7, TOM1, CYBB, ACSL1, SLAMF8, METRNL, ARL8A, TMBIM1, SLC43A2, MERTK, TPCN1, PLEKHM2,
PTPRJ, SLC15A3, GPNMB, MMP9, CCR1, CTSA, SPHK1, GAS7, CSF1R, ITGAX, FTH1, LILRB4, UNC93B1, EMILIN2, CST3, PLEKHO2, TBC1D2, ASAH1, IFNGR2, CAPG, GBA1, C5AR1, OSCAR, ICAM1, HEXB,
LILRB2, VAC14, GNAI2, ADA2, RNF19B, FOLR2, RXRA, LACC1, FPR3, STAB1, RNF130, TNFAIP2, CTSH, RAB20, MAPKAPK2, CTSD, ADGRE2, SRC, PLXND1, FAM20C, EHD1, USP12, SQOR, PIK3AP1, KIAA0930,
CD14, FCER1G, CD163, BCL3, SCPEP1, AMPD3, RASSF4, RP11-295K3.1, PLD3, SLC37A2, VSIG4, LGMN, RAB5C, C1QC, CYFIP1, C1QA, TYMP, NUCB1, CHMP4B, MSR1, HK3, MGAT1, TNIP1, SIRPA, TMEM127,
GPR84, RGL1, CCRL2, TCIRG1, SLC49A3, CTSB, ARHGEF2, TLR2, LAPTM5, RAPGEF1, FLVCR2, ACP5, WDR81, IGF2R, NCF2, PFKFB3, TREM2, ITGAM, CYP1B1, SIGLEC9, ACP2, HMOX1, ATP6V1B2, FNIP2, NPC2,
MS4A7, GNS, OGFR, TNFSF13, FUCA1, ARHGAP31, TNS3, PI4K2A, LGALS9, RAB7B, ARHGEF11, CTSZ, CHST11, GRINA, TLR8, PILRA, ADAP2, LACTB, MSC, GAK, FTL, CTSL, CMKLR1, TTYH3, MAN2B1
